# HOKUG

Organism: Homo sapiens
Source: Enrichr library DepMap CRISPR GeneDependency CellLines 2023
Set type: genes whose CRISPR knockout reduces the fitness of a cancer cell line
Resource: https://depmap.org/

Genes (229):
ABHD17A, ADAM11, ADH5, ALDOC, ALG10B, ALX3, ANKRD49, APC, AQP7, ARID2, ASH2L, ATP5MGL, ATP5PF, ATXN10, BAP1, BET1, BRAT1, BRCA2, BTAF1, C18ORF21, C1orf122, C1orf162, C3orf38, CABP2, CABP4,
CACNB3, CAND1, CAPN5, CCDC87, CCNC, CD2BP2, CDC42SE1, CHD8, CHTOP, CIAO2A, CIMAP3, CIT, CKS2, CMC1, CNN2, CNOT2, COA5, COXFA4, CSDE1, CTDNEP1, CUL2, CWC25, CXXC1, CYB561D1, CYB5R4,
DCTN1, DDA1, DDN, DICER1, DNAJC19, DOK1, DPY19L2, DROSHA, E2F3, EAF1, EDC4, EFR3A, EGFR, EIF2AK4, EIF4H, EIF5B, ELOA, ELOF1, EP300, EPS8L3, ESCO2, FADD, FAM168A, FAM25A, FIS1,
FUBP1, GCN1, GGTLC1, GOLGA8N, GOLGA8R, H2BC3, HAPLN2, HJV, HNRNPA1, HNRNPA1L2, HSPA13, IDH3A, IER3IP1, IGF1R, IL6R, IL6ST, INHBE, INTS13, INTS15, JAK1, JMJD6, JUNB, KAT7, KCND3, KCTD10,
KLF5, KRABD5, KRTAP5-3, LCE1B, LCE3A, LENG1, LENG8, LGALS9, LIAS, LRRC37B, LST1, MAEA, MARCHF5, MATR3, MED10, MED19, MED23, MED24, MED7, MIX23, MPRIP, MSL1, MT2A, NASP, NDUFA13,
NFE2L3, NIPBL, NME2, NPAS4, NRBF2, NSMCE1, NSMCE2, NUP58, NXT1, OR10C1, OR4C46, OR4K1, OST4, PALB2, PC, PCNP, PCNX3, PDCD5, PDCL3, PIK3CA, PIK3R4, PLEKHB1, PNISR, POLR3D, POM121,
PPP6C, PPP6R3, PRCC, PRDM10, PTP4A1, RB1CC1, RBM10, RBM15, RCOR1, REV1, REV3L, RFC1, RGPD4, RIPK3, RNF41, RPRD1B, RRAGA, SAP130, SCYL1, SDHAF2, SFTA2, SHLD2, SINHCAF, SLC39A10, SMARCD1,
SNAI2, SNRNP48, SPAG5, SPTY2D1, SSBP3, STAT3, STRIP1, STX4, STXBP3, SUPT20H, TADA2B, TADA3, TAF13, TAF5L, TAF6L, TBC1D10C, TEAD1, TEFM, TMEM127, TMEM167A, TNPO1, TOR2A, TOX4, TP63, TPRKB,
TSC1, TSC2, TSPYL5, TUFM, TXNDC9, UAP1, UBE2H, UBE2V1, UBE3A, UGP2, USP18, VOPP1, VPS16, VPS37C, VPS52, VPS54, VTI1B, WDR26, WDR73, YEATS2, YIPF5, YPEL1, ZC3H13, ZER1, ZNF273,
ZNF468, ZNF638, ZNHIT1, ZZZ3
